Disease: Pseudohypoaldosteronism Type IB2, Autosomal Recessive
Species: Rattus norvegicus
Database: Rat Genome Database disease ontology annotations
Description: A pseudohypoaldosteronism characterized by renal salt wasting and high concentrations of sodium in sweat, stool, and saliva. Caused by homozygous mutation in the beta subunit of the epithelial sodium channel (ENaC), SCNN1B, on chromosome 16p12.
Identifier: DOID:9000057
Synonyms: PHA1B2
Parent terms: is a autosomal recessive pseudohypoaldosteronism type 1
Evidence codes: ISO sequence orthology

Genes annotated directly (1):
- Scnn1b (sodium channel epithelial 1 subunit beta): ISO from OMIM; ISO from ClinVar PMID:12714866
